Organism: Homo sapiens
Source: Enrichr library lncHUB lncRNA Co-Expression
Set type: genes whose expression correlates most with the named gene across public RNA-seq samples
Resource: https://amp.pharm.mssm.edu/lnchub/

Genes (100):
ANKRD16, ARIH2OS, ARL8A, ARV1, BOLA1, CALM2, CCDC167, CNBD2, COA5, CRIPT, CUTA, DCTN3, DGUOK, DHPS, DMAC1, DPM3, DPY30, DUSP28, DXO, E2F5, FLAD1, FMC1, H2AC25, HAX1, IMMP1L,
ING4, INO80B-WBP1, JTB, KLHDC9, KRTCAP2, LSM2, LTAP1, LYSMD1, METTL25B, MRPL57, MRPL9, MRPS14, MRPS21, MRPS26, NAXE, NDUFA7, NHP2, NPRL2, NSL1, NUDT16L1, OAZ3, OXLD1, P4HTM, PAM16, PARD6A,
PDZD11, PEX11B, PMF1, PMF1-BGLAP, PODXL2, POLR2I, POLR2J, PPOX, PPP1R35, PRR36, PSMB4, PSMD4, PTRHD1, RHEB, RMND5B, RNF208, ROMO1, RPL15, RPL24, RPL32, RPS10, RPS10-NUDT3, RPS14, SCNM1, SDHAF4,
SELENOH, SERF1A, SERF1B, SHLD1, SMIM11, SMIM11B, SNAPIN, SNRPG, TDRKH, TMA7, TMEM14B, TMEM183A, TMEM42, TMEM9, TSTD1, UBL5, VPS45, VPS72, WBP1, YAE1, ZNF32, ZNF627, ZNF687, ZNF821, ZSCAN16

Gene list: TDRKH-AS1
